Organism: Homo sapiens
Source: Rat Genome Database Pathway Ontology annotations
Evidence codes: IDA direct assay

Genes annotated directly (1):
- NCOA6 (nuclear receptor coactivator 6): IDA PMID:10866662

Pathway: vitamin D signaling pathway
The active vitamin D metabolite plays important roles in cell growth and differentiation and in immunity. Its receptor is a transcription factor nuclear receptor.
Identifier: PW:0001013
Parent terms: is a transcription factor mediated signaling pathway; is a vitamin and vitamin metabolites signaling pathway; is a transcription pathway via transcription factor mediated signaling
